Relaxin-3 receptor 1 (RXFP3)
Therapeutic Target Database, literature-reported target

Gene: RXFP3
Synonyms: Somatostatin- and angiotensin-like peptide receptor; SALPR; Relaxin family peptide receptor 3; RLN3R1; RLN3 receptor 1; G-protein coupled receptor GPCR135; G protein-coupled receptor SALPR
Function: Receptor for RNL3/relaxin-3. Binding of the ligand inhibit cAMP accumulation.

Drugs by highest clinical status
Investigative: 135PAM1 (modulator (allosteric modulator))
